Organism: Mus musculus
Source: Gene Ontology annotations
Aspect: molecular function
Evidence codes: EXP inferred from experiment; IBA biological aspect of ancestor; IDA direct assay; IEA electronic annotation; IMP mutant phenotype; ISO sequence orthology; ISS sequence or structural similarity

Genes annotated directly (4):
- Slc6a3 (solute carrier family 6 (neurotransmitter transporter, dopamine), member 3): enables, IDA PMID:10375632; EXP PMID:12606774; IMP PMID:9520487; IEA; 2 more
- Slc22a3 (solute carrier family 22 (organic cation transporter), member 3): enables, ISO; IEA
- Slc6a2 (solute carrier family 6 (neurotransmitter transporter, noradrenalin), member 2): enables, ISS; IBA; IEA; ISO
- Slc22a1 (solute carrier family 22 (organic cation transporter), member 1): enables, ISO; IEA

GO term: dopamine:sodium symporter activity
Enables the transfer of a solute or solutes from one side of a membrane to the other according to the reaction: dopamine(out) + Na+(out) + Cl-(out)= dopamine(in) + Na+(in) + Cl-(in).
Identifier: GO:0005330
Synonyms: dopamine transmembrane transporter activity; dopamine:sodium:chloride symporter activity; sodium/dopamine symporter activity
Parent terms: is a monoamine transmembrane transporter activity; is a sodium:chloride symporter activity
